Organism: Canis lupus familiaris
Source: Gene Ontology annotations
Aspect: biological process
Evidence codes: IEA electronic annotation

Genes annotated directly (3):
- FBXW7 (F-box and WD repeat domain containing 7): involved in, IEA
- PLAA (phospholipase A2 activating protein): involved in, IEA
- VPS54 (VPS54 subunit of GARP complex): involved in, IEA

Further genes annotated to more specific terms (4):
- PRKN
- TRIM32 (tripartite motif containing 32)
- UBE2K
- UBE2S

GO term: ubiquitin recycling
Any process involved in the maintenance of an internal steady state of ubiquitin monomers and free ubiquitin chains at the level of the cell by recycling ubiquitin from proteasome-bound ubiquitinated intermediates.
Identifier: GO:0010992
Parent terms: is a cellular homeostasis
Child terms with annotated genes: free ubiquitin chain polymerization (4)
